GO term: translational initiation
Species: Drosophila melanogaster
Database: Gene Ontology annotations
Description: The process preceding formation of the peptide bond between the first two amino acids of a protein. This includes the formation of a complex of the ribosome, mRNA or circRNA, and an initiation complex that contains the first aminoacyl-tRNA.
Identifier: GO:0006413
Synonyms: translation initiation
Parent terms: is a metabolic process; part of translation
Child terms with annotated genes: cytoplasmic translational initiation (32); mitochondrial translational initiation (2)
Aspect: biological process
Evidence codes: IBA biological aspect of ancestor; IDA direct assay; IEA electronic annotation; IGI genetic interaction; IMP mutant phenotype; IPI physical interaction; ISS sequence or structural similarity; TAS traceable author statement

Genes annotated directly (41):
- NAT1 (NAT1): involved in, ISS; IBA
- eIF6 (eukaryotic translation initiation factor 6): involved in, IEA; ISS PMID:10908586
- eIF2alpha (eukaryotic translation initiation factor 2 subunit alpha): involved in, IBA; IEA; ISS PMID:11060303; ISS PMID:8144032
- eIF4E3 (eukaryotic translation initiation factor 4E3): involved in, IEA; IBA
- eIF5B (eukaryotic translation initiation factor 5B): involved in, IBA; ISS PMID:10908586
- eIF5 (eukaryotic translation initiation factor 5): involved in, IEA; ISS PMID:10908586
- eIF4E5 (eukaryotic translation initiation factor 4E5): involved in, IGI with SGD:S000005499 PMID:15804566; IEA; IBA
- eIF3f2 (eukaryotic translation initiation factor 3 subunit f2): involved in, IEA; IBA; ISS PMID:10908586
- eIF4E1 (eukaryotic translation initiation factor 4E1): involved in, IGI with SGD:S000005499 PMID:15804566; IDA PMID:8663200; IEA; IBA
- eIF3d1 (eukaryotic translation initiation factor 3 subunit d1): involved in, IBA; IEA; ISS PMID:10908586
- eIF3h (eukaryotic translation initiation factor 3 subunit h): involved in, IBA; ISS PMID:10908586
- eIF1A (eukaryotic translation initiation factor 1A): involved in, IEA; IBA; ISS PMID:10908586
- eIF3d2 (eukaryotic translation initiation factor 3 subunit d2): involved in, IBA
- eIF3g2 (eukaryotic translation initiation factor 3 subunit g2): involved in, IBA; ISS PMID:10908586
- eIF2Balpha (eukaryotic translation initiation factor 2B subunit alpha): involved in, IBA; ISS PMID:11060303
- eIF3e (eukaryotic translation initiation factor 3 subunit e): involved in, IBA; ISS PMID:10375641
- eIF2Bdelta (eukaryotic translation initiation factor 2B subunit delta): involved in, ISS PMID:11060303
- eIF4E7 (eukaryotic translation initiation factor 4E7): involved in, IGI with SGD:S000005499 PMID:15804566; IEA; IBA
- eIF3b (eukaryotic translation initiation factor 3 subunit b): involved in, IEA; IBA; ISS PMID:10908586
- eIF4G1 (eukaryotic translation initiation factor 4G1): involved in, IBA; ISS PMID:10908586; ISS PMID:9578457
- eIF2Bgamma (eukaryotic translation initiation factor 2B subunit gamma): involved in, ISS PMID:10908586; ISS PMID:11060303
- eIF4B (eukaryotic translation initiation factor 4B): involved in, IPI with eIF4E1 PMID:7893711
- eIF3f1 (eukaryotic translation initiation factor 3 subunit f1): involved in, IEA; ISS; IBA
- eIF3l (eukaryotic translation initiation factor 3 subunit l): involved in, ISS; IBA
- eIF4H1 (eukaryotic translation initiation factor 4H1): involved in, ISS PMID:10908586
- eIF4G2 (eukaryotic translation initiation factor 4G2): involved in, IBA
- eIF2A (eukaryotic translation initiation factor 2A): involved in, TAS PMID:34278643; IEA; IBA
- eIF3a (eukaryotic translation initiation factor 3 subunit a): involved in, ISS PMID:10908586
- eIF2Bbeta (eukaryotic translation initiation factor 2B subunit beta): involved in, IBA; ISS PMID:11060303
- eIF3i (eukaryotic translation initiation factor 3 subunit i): involved in, ISS PMID:10908586
- eIF3j (eukaryotic translation initiation factor 3 subunit j): involved in, ISS PMID:10908586
- eIF4H2 (eukaryotic translation initiation factor 4H2): involved in, ISS PMID:10908586
- eIF3c (eukaryotic translation initiation factor 3 subunit c): involved in, IEA; IBA; ISS PMID:10908586
- eIF2D (eukaryotic translation initiation factor 2D): involved in, IEA; ISS
- eIF4E6 (eukaryotic translation initiation factor 4E6): involved in, IEA; IBA
- eIF3g1 (eukaryotic translation initiation factor 3 subunit g1): involved in, IBA; ISS PMID:10908586
- eIF4E4 (eukaryotic translation initiation factor 4E4): involved in, IGI with SGD:S000005499 PMID:15804566; IEA; IBA
- pix (pixie): involved in, IMP PMID:17392269; IBA
- eIF2Bepsilon (eukaryotic translation initiation factor 2B subunit epsilon): involved in, IEA; ISS PMID:10908586; ISS PMID:11060303
- eIF4EHP (eukaryotic translation initiation factor 4E homologous protein): involved in, IEA; IBA
- eIF3k (eukaryotic translation initiation factor 3 subunit k): involved in, ISS; IBA; IEA

Genes annotated directly: involved in, IEA (9):
CG1750, CG31957, DENR, eIF1, eIF2beta, mIF2, mIF3, mRpL49, mxt

Further genes annotated to more specific terms (7):
CNBP, eIF2gamma, eIF3m, eIF4A, MCTS1, nocte, Rack1
